Organism: Homo sapiens
Source: Rat Genome Database Pathway Ontology annotations
Evidence codes: IEA electronic annotation

Genes annotated directly: IEA from KEGG (35):
- ADA (adenosine deaminase)
- AICDA (activation induced cytidine deaminase)
- AIRE (autoimmune regulator)
- BLNK (B cell linker)
- BTK (Bruton tyrosine kinase)
- CD19 (CD19 molecule)
- CD3D (CD3 delta subunit of T-cell receptor complex)
- CD3E (CD3 epsilon subunit of T-cell receptor complex)
- CD4 (CD4 molecule)
- CD40 (CD40 molecule)
- CD40LG (CD40 ligand)
- CD79A (CD79a molecule)
- CD8A (CD8 subunit alpha)
- CD8B (CD8 subunit beta)
- CIITA (class II major histocompatibility complex transactivator)
- DCLRE1C (DNA cross-link repair 1C)
- ICOS (inducible T cell costimulator)
- IGLL1 (immunoglobulin lambda like polypeptide 1)
- IKBKG (inhibitor of nuclear factor kappa B kinase regulatory subunit gamma)
- IL2RG (interleukin 2 receptor subunit gamma)
- IL7R (interleukin 7 receptor)
- JAK3 (Janus kinase 3)
- LCK (LCK proto-oncogene, Src family tyrosine kinase)
- PTPRC (protein tyrosine phosphatase receptor type C)
- RAG1 (recombination activating 1)
- RAG2 (recombination activating 2)
- RFX5 (regulatory factor X5)
- RFXANK (regulatory factor X associated ankyrin containing protein)
- RFXAP (regulatory factor X associated protein)
- TAP1 (transporter 1, ATP binding cassette subfamily B member)
- TAP2 (transporter 2, ATP binding cassette subfamily B member)
- TNFRSF13B (TNF receptor superfamily member 13B)
- TNFRSF13C (TNF receptor superfamily member 13C)
- UNG (uracil DNA glycosylase)
- ZAP70 (zeta chain of T cell receptor associated protein kinase 70)

Pathway: primary immunodeficiency pathway
Primary immunodeficiency groups disorders that result from the immune system malfunctioning that affect both cell-mediated and humoral immunity pathways.
Identifier: PW:0001027
Synonyms: primary immunodeficiency disease pathway
Parent terms: is a immune system disease pathway
